Transcription factor: IRF7 (interferon regulatory factor 7)
Species: Homo sapiens
Database: ChEA3 tissue library, pancreas
Content: genes co-expressed with the factor in samples of this tissue

Co-expressed genes (300):
RASSF7, PNPLA2, OGFR, LMNTD2, HSH2D, LIME1, SIGIRR, MNMIP1, ZGPAT, NFKB2, ELMO3, NAPRT, VPS9D1, IRF9, CTDSP1, SHROOM1, CAPN10, CNKSR1, RNPEPL1, GSDMD, CRACR2B, SHFL, DGKQ, SIRT7, POLM,
GRK2, HLA-F, MYO15B, HGS, RABEP2, SLC67A1, CAPN15, TRADD, PGGHG, SACK1E, PML, RTEL1-TNFRSF6B, CBLC, ZNF205, E4F1, SLX1A, TCIRG1, DHX58, LLGL2, SULT1A3, HEXD, UBALD1, LGALS9, FZR1, LRRC56,
ZFPM1, SHARPIN, RHOT2, HLA-K, WDR90, GDPD3, ZNF276, ANKS3, CIAO3, SPSB3, C1orf159, STXBP2, ARFRP1, DENND6B, AC093838.4, EPS8L2, RHBDF2, ZBTB7A, RAB40C, SAP25, SYMPK, RECQL5, ADCK5, ARHGEF1, ADAP1,
ARHGEF16, PARP10, PFKL, GSDMB, TEKTIP1, DMWD, UCKL1, MUC3A, ARHGAP27, SBNO2, GALE, FAAP100, CCDC9, ERN2, SLC12A9, PRKD2, BRAT1, HLA-J, ACBD4, DNM2, FBXL6, ANKRD11, PNKP, TEPSIN, EML3,
SPATA20, PKP3, DUS1L, BAIAP2L2, PCYT2, CDK18, CCDC24, ASL, PLEKHN1, PACS2, ANKRD13D, INF2, TAFAZZIN, TRIM47, INTS11, PIDD1, LPCAT4, LRCH4, BCL3, BRF1, TRABD, DGAT1, UBA7, PTK6, ANKMY1,
LRRC45, TBC1D17, MICALL2, MIB2, ENTPD2, ABHD17A, DNASE1L2, PROSER3, RTEL1, ABTB1, MROH6, INO80B, LZTS2, PPP1R16A, D2HGDH, HELZ2, BICDL2, CLASRP, DGKZ, ARFGAP1, PIGQ, ZMIZ2, KMT2B, RNF31, MVP,
MAP3K11, STK25, OSBPL5, TSC2, PLEKHM1P1, TECPR1, HDAC7, MST1R, SAMD10, WASH7P, TMEM259, LRSAM1, RP4-583P15.15, TMC6, TRIP10, ARRDC1, AGAP9, FHIP2B, FCSK, MAMDC4, LCAT, TJP3, XAF1, MLKL, HDAC10,
ABCA7, APBA3, SF3A2, SPPL2B, BCAR1, REXO1, SSH3, KMT5C, CCDC57, RRAS, CDK11B, FHOD1, AGAP3, MGLL, DCAF15, SRC, IDUA, CEP131, LMF2, ZMYND15, MROH1, FBXL8, CDC37, SYTL1, IQCE,
MZF1, MIGA2, DDX51, DTX2, PRKRIP1, STK11, EPS8L3, SH2D3A, VPS28, CTBP1, FAM193B, TMC5, RFX1, TRIM56, IL17RC, AGAP5, SH2B1, SLC23A3, TBX6, ZNF692, MED25, RIPK3, ZNF707, ARRDC2, MLPH,
RP11-274B21.3, EME2, CCDC142, ADAT3, TMCO4, DHX34, PHYKPL, PCED1A, AC141586.5, TNK2, RFNG, TNFRSF14, KIFC2, RARA, RRN3P3, TRIM11, RBCK1, NR1I2, TSEN54, NEK8, MIIP, SELENOO, TYMP, PHKG2, KLK4,
SLC8B1, HSF1, PLK3, LRRC14, SGSM3, RP11-927P21.4, GAK, ZFYVE28, BTBD2, NPIPB3, FASTK, SH3GLB2, NRBP2, STX4, DGKA, ZNF513, MRI1, ANO8, FAM3A, FUT6, CCHCR1, ENGASE, CCDC61, ZNF444, SLC2A4RG,
WDR13, TRPM4, TSNARE1, MAP3K6, GLI4, RP11-231C14.4, CC2D1A, NOXA1, TMEM184A, TCF25, EXOC3L4, RNASET2, TRPV4, TMEM175, TRMT1, FBXO46, MAN2C1, CDHR5, YPEL3, PSD4, ATG4B, TUBGCP6, FBF1, MAPK8IP3, PRR12
